compound eye cone cell differentiation
Drosophila melanogaster, Gene Ontology annotations

The process in which a relatively unspecialized cell acquires the specialized features of a compound eye cone cell, a cone-shaped cell, that focuses light in a compound eye.

Identifier: GO:0042675
Parent terms: is a cell differentiation; part of compound eye morphogenesis
Child terms with annotated genes: compound eye cone cell fate commitment (2)
Aspect: biological process
Evidence codes: IGI genetic interaction; IMP mutant phenotype

Genes annotated directly (10):
- emc (extra macrochaetae): involved in, IMP PMID:19118542
- Usp47 (Ubiquitin specific protease 47): involved in, IGI with ttk PMID:18160715; IMP PMID:18160715
- rg (rugose): involved in, IMP PMID:12072466
- lz (lozenge): involved in, IMP PMID:15829516
- sdk (sidekick): involved in, IMP PMID:9310325
- msk (moleskin): involved in, IMP PMID:17110483
- ttk (tramtrack): involved in, IMP PMID:20003234
- eya (eyes absent): involved in, IMP PMID:25057928
- ave (aveugle): involved in, IMP PMID:16600911
- Egfr (Epidermal growth factor receptor): involved in, IMP PMID:8929534

Further genes annotated to more specific terms (2):
- ru (roughoid)
- sv (shaven)
